# microtubule anchoring

Organism: Saccharomyces cerevisiae S288C
Source: Gene Ontology annotations
Aspect: biological process
Evidence codes: IMP mutant phenotype

Any process in which a microtubule is maintained in a specific location in a cell.

Genes annotated directly (1):
- IRC15 (Irc15p): involved in, IMP PMID:19285398

Further genes annotated to more specific terms (1):
- SPC72 (gamma-tubulin complex subunit SPC72)

Identifier: GO:0034453
Parent terms: is a microtubule cytoskeleton organization
Child terms with annotated genes: microtubule anchoring at microtubule organizing center (1)
